Relations of Homo sapiens SYT4 in MSigDB transcription factor motif sets, through Pathway Commons

SYT4 has its expression controlled by ATP12A; CDC5L; CEBPA; FOXJ1; FOXN1; FOXO4; LEF1; LMO2; MAZ; MEF2A; MYOD1; MYOG; NF1; NR2F2; PBX1; REST; SOX9; TCF3; TP53.